oxidoreductase activity, acting on the CH-CH group of donors
Nakaseomyces glabratus CBS 138, Gene Ontology annotations

Catalysis of an oxidation-reduction (redox) reaction in which a CH-CH group acts as a hydrogen or electron donor and reduces a hydrogen or electron acceptor.

Identifier: GO:0016627
Parent terms: is a oxidoreductase activity
Child terms with annotated genes: dihydroorotate dehydrogenase activity (1); oxidoreductase activity, acting on the CH-CH group of donors, NAD or NADP as acceptor (4); oxidoreductase activity, acting on the CH-CH group of donors, oxygen as acceptor (1); steroid dehydrogenase activity, acting on the CH-CH group of donors (1)
Aspect: molecular function
Evidence codes: IEA electronic annotation

Genes annotated directly: enables, IEA (6):
CAGL0K01837g, CAGL0M12881g, CAGL0D01958g, CAGL0L00693g, CAGL0A03740g, SDH1

Further genes annotated to more specific terms (4):
- CAGL0K12958g
- ERG4 (delta(24(24(1)))-sterol reductase)
- ERG24 (delta(14)-sterol reductase)
- CAGL0D00528g
